Structure: spinal cord central canal
Species: Mus musculus
Database: Alliance of Genome Resources curated wild-type expression
Identifier: EMAPA:35789
Parent terms: part of spinal cord
Aspect: anatomical structure

Genes expressed here (38):
- Adgrb2 (adhesion G protein-coupled receptor B2): (TS28, knock-in reporter)
- Adipor2 (adiponectin receptor 2): (TS28, knock-in reporter)
- Atp8a1 (ATPase phospholipid transporting 8A1): (TS28, knock-in reporter)
- Capn5 (calpain 5): (TS28, knock-in reporter)
- Capn7 (calpain 7): (TS28, knock-in reporter)
- Celsr2 (cadherin, EGF LAG seven-pass G-type receptor 2): (TS28, knock-in reporter)
- Ecrg4 (ECRG4 augurin precursor): (TS28, RNA in situ) PMID:21349154
- Esrrg (estrogen-related receptor gamma): (TS28, knock-in reporter)
- Fzd1 (frizzled class receptor 1): (TS28, knock-in reporter)
- Fzd10 (frizzled class receptor 10): (TS28, knock-in reporter)
- Fzd8 (frizzled class receptor 8): (TS28, knock-in reporter)
- Gpr19 (G protein-coupled receptor 19): (TS28, knock-in reporter)
- Grik5 (glutamate receptor, ionotropic, kainate 5 (gamma 2)): (TS28, knock-in reporter)
- Grk5 (G protein-coupled receptor kinase 5): (TS28, knock-in reporter)
- Grm7 (glutamate receptor, metabotropic 7): (TS28, knock-in reporter)
- Gsk3b (glycogen synthase kinase 3 beta): (TS28, knock-in reporter)
- Lats2 (large tumor suppressor 2): (TS28, knock-in reporter)
- Lmbr1l (limb region 1 like): (TS28, knock-in reporter)
- Mapkapk2 (MAP kinase-activated protein kinase 2): (TS28, knock-in reporter)
- Mmp16 (matrix metallopeptidase 16): (TS28, knock-in reporter)
- Mtmr1 (myotubularin related protein 1): (TS28, knock-in reporter)
- Mtmr2 (myotubularin related protein 2): (TS28, knock-in reporter)
- Ppm1f (protein phosphatase 1F (PP2C domain containing)): (TS28, knock-in reporter)
- Ppm1g (protein phosphatase 1G (formerly 2C), magnesium-dependent, gamma isoform): (TS28, knock-in reporter)
- Ptch2 (patched 2): (TS28, knock-in reporter)
- Ptpro (protein tyrosine phosphatase receptor type O): (TS28, knock-in reporter)
- Rai1 (retinoic acid induced 1): (TS28, knock-in reporter) PMID:17517686
- Sema5a (sema domain, seven thrombospondin repeats (type 1 and type 1-like), transmembrane domain (TM) and short cytoplasmic domain, (semaphorin) 5A): (TS28, knock-in reporter)
- Slc18a3 (solute carrier family 18 (vesicular monoamine), member 3): (TS28, RNA in situ) PMID:35210288
- Slc1a3 (solute carrier family 1 (glial high affinity glutamate transporter), member 3): (TS28, RNA in situ) PMID:9364068
- Slc40a1 (solute carrier family 40 (iron-regulated transporter), member 1): (TS28, knock-in reporter)
- Slc6a11 (solute carrier family 6 (neurotransmitter transporter, GABA), member 11): (TS28, knock-in reporter)
- Slc6a9 (solute carrier family 6 (neurotransmitter transporter, glycine), member 9): (TS28, knock-in reporter)
- Slc9a6 (solute carrier family 9 (sodium/hydrogen exchanger), member 6): (TS28, knock-in reporter)
- Sspo (SCO-spondin): (TS28, immunohistochemistry) PMID:12909363
- Tgfbr1 (transforming growth factor, beta receptor I): (TS28, knock-in reporter)
- Tpp1 (tripeptidyl peptidase I): (TS28, knock-in reporter)
- Uchl1 (ubiquitin carboxy-terminal hydrolase L1): (TS28, knock-in reporter)
